Factor: NXF1 (nuclear RNA export factor 1)
Species: Homo sapiens
Database: GTRD 20.06
Method: at least one ChIP-seq meta-cluster of the factor in the promoter, -1000 to +100 bp from the transcription start site

Bound genes (3):
- HNRNPU (heterogeneous nuclear ribonucleoprotein U)
- HNRNPUL1 (heterogeneous nuclear ribonucleoprotein U like 1)
- BX323046.1
